negative regulation of amyloid precursor protein biosynthetic process
Macaca mulatta, Gene Ontology annotations

Any process that stops, prevents, or reduces the frequency, rate or extent of the chemical reactions and pathways resulting in the formation of amyloid precursor protein (APP), the precursor of amyloid-beta.

Identifier: GO:0042985
Synonyms: down regulation of amyloid precursor protein biosynthetic process; down-regulation of amyloid precursor protein biosynthetic process; downregulation of amyloid precursor protein biosynthetic process; negative regulation of amyloid precursor protein anabolism; negative regulation of amyloid precursor protein biosynthesis; negative regulation of amyloid precursor protein formation
Parent terms: is a negative regulation of glycoprotein biosynthetic process; is a regulation of amyloid precursor protein biosynthetic process
Regulates: negatively regulates amyloid precursor protein biosynthetic process
Aspect: biological process
Evidence codes: IBA biological aspect of ancestor; IEA electronic annotation

Genes annotated directly (6):
- ADAM10 (ADAM metallopeptidase domain 10): involved in, IEA
- BACE2 (beta-secretase 2): involved in, IEA
- GDPD5 (glycerophosphodiester phosphodiesterase domain containing 5): involved in, IEA
- ITM2A (integral membrane protein 2A): involved in, IBA
- ITM2B (integral membrane protein 2B): involved in, IBA; IEA
- ITM2C (integral membrane protein 2C): involved in, IBA
